establishment of bipolar cell polarity involved in cell morphogenesis
Bos taurus, Gene Ontology annotations

The specification and formation of bipolar intracellular organization or cell growth patterns that contribute to cell morphogenesis. Bipolar organization is the organization that is a mirror image along an axis from a plane.

Identifier: GO:0061159
Parent terms: is a establishment of bipolar cell polarity; part of cell morphogenesis
Aspect: biological process
Evidence codes: IEA electronic annotation

Genes annotated directly (1):
- PRICKLE1 (prickle planar cell polarity protein 1): involved in, IEA
